mitochondrial respiratory chain complex IV (GO:0005751)
Homo sapiens, miEAA, GO Annotations indirect mature

microRNAs (339):
hsa-let-7a-5p, hsa-let-7b-5p, hsa-let-7c-5p, hsa-let-7d-5p, hsa-let-7e-5p, hsa-let-7f-5p, hsa-let-7g-5p, hsa-let-7i-5p, hsa-miR-1-3p, hsa-miR-100-5p, hsa-miR-101-3p, hsa-miR-105-5p, hsa-miR-106a-5p, hsa-miR-106b-5p, hsa-miR-10a-3p, hsa-miR-10a-5p, hsa-miR-1180-3p, hsa-miR-1184, hsa-miR-1207-3p, hsa-miR-1250-3p, hsa-miR-125b-5p, hsa-miR-1273h-3p, hsa-miR-1273h-5p, hsa-miR-1285-3p, hsa-miR-129-5p,
hsa-miR-1301-3p, hsa-miR-130a-5p, hsa-miR-130b-5p, hsa-miR-134-5p, hsa-miR-1343-3p, hsa-miR-135a-5p, hsa-miR-135b-5p, hsa-miR-137-3p, hsa-miR-139-3p, hsa-miR-141-3p, hsa-miR-143-3p, hsa-miR-143-5p, hsa-miR-145-5p, hsa-miR-146a-5p, hsa-miR-146b-3p, hsa-miR-146b-5p, hsa-miR-147a, hsa-miR-147b-3p, hsa-miR-148b-3p, hsa-miR-149-3p, hsa-miR-149-5p, hsa-miR-153-5p, hsa-miR-155-5p, hsa-miR-1587, hsa-miR-16-5p,
hsa-miR-17-5p, hsa-miR-182-5p, hsa-miR-186-5p, hsa-miR-18a-5p, hsa-miR-18b-5p, hsa-miR-1908-5p, hsa-miR-192-5p, hsa-miR-193b-3p, hsa-miR-196a-3p, hsa-miR-196a-5p, hsa-miR-196b-5p, hsa-miR-200a-3p, hsa-miR-202-3p, hsa-miR-203a-3p, hsa-miR-205-3p, hsa-miR-205-5p, hsa-miR-20a-3p, hsa-miR-20a-5p, hsa-miR-20b-5p, hsa-miR-21-5p, hsa-miR-210-3p, hsa-miR-2113, hsa-miR-214-5p, hsa-miR-224-5p, hsa-miR-2392,
hsa-miR-23a-3p, hsa-miR-23b-3p, hsa-miR-23c, hsa-miR-24-3p, hsa-miR-25-3p, hsa-miR-26a-5p, hsa-miR-26b-3p, hsa-miR-26b-5p, hsa-miR-27b-5p, hsa-miR-28-3p, hsa-miR-296-3p, hsa-miR-298, hsa-miR-300, hsa-miR-302a-3p, hsa-miR-302b-3p, hsa-miR-302c-3p, hsa-miR-302d-3p, hsa-miR-302e, hsa-miR-3064-3p, hsa-miR-30b-3p, hsa-miR-30c-1-3p, hsa-miR-30c-2-3p, hsa-miR-3118, hsa-miR-3120-3p, hsa-miR-3125,
hsa-miR-3133, hsa-miR-3146, hsa-miR-3160-3p, hsa-miR-3173-5p, hsa-miR-3187-5p, hsa-miR-32-5p, hsa-miR-3202, hsa-miR-320a-3p, hsa-miR-320b, hsa-miR-320c, hsa-miR-324-3p, hsa-miR-324-5p, hsa-miR-331-3p, hsa-miR-335-3p, hsa-miR-335-5p, hsa-miR-33a-3p, hsa-miR-3605-5p, hsa-miR-361-5p, hsa-miR-3620-5p, hsa-miR-363-3p, hsa-miR-3658, hsa-miR-367-3p, hsa-miR-3672, hsa-miR-3678-3p, hsa-miR-3689a-3p,
hsa-miR-3689b-3p, hsa-miR-3689c, hsa-miR-3689d, hsa-miR-3692-3p, hsa-miR-371b-3p, hsa-miR-372-3p, hsa-miR-373-3p, hsa-miR-374b-3p, hsa-miR-377-5p, hsa-miR-378a-5p, hsa-miR-378g, hsa-miR-381-3p, hsa-miR-382-3p, hsa-miR-3913-3p, hsa-miR-3916, hsa-miR-3929, hsa-miR-3934-5p, hsa-miR-3944-5p, hsa-miR-3974, hsa-miR-409-3p, hsa-miR-421, hsa-miR-423-5p, hsa-miR-425-5p, hsa-miR-4266, hsa-miR-4284,
hsa-miR-4310, hsa-miR-4311, hsa-miR-4325, hsa-miR-4329, hsa-miR-433-3p, hsa-miR-4418, hsa-miR-4436b-5p, hsa-miR-4455, hsa-miR-4458, hsa-miR-4474-3p, hsa-miR-4478, hsa-miR-4492, hsa-miR-4498, hsa-miR-449c-3p, hsa-miR-4500, hsa-miR-4505, hsa-miR-450b-5p, hsa-miR-4511, hsa-miR-4524a-5p, hsa-miR-4524b-5p, hsa-miR-4533, hsa-miR-455-3p, hsa-miR-4656, hsa-miR-4661-3p, hsa-miR-4675,
hsa-miR-4685-5p, hsa-miR-4690-5p, hsa-miR-4695-5p, hsa-miR-4701-5p, hsa-miR-4707-5p, hsa-miR-4708-5p, hsa-miR-4710, hsa-miR-4719, hsa-miR-4720-3p, hsa-miR-4728-5p, hsa-miR-4741, hsa-miR-4760-3p, hsa-miR-4770, hsa-miR-4779, hsa-miR-4786-5p, hsa-miR-4793-3p, hsa-miR-484, hsa-miR-485-5p, hsa-miR-5001-5p, hsa-miR-5003-3p, hsa-miR-5004-5p, hsa-miR-505-3p, hsa-miR-508-5p, hsa-miR-509-3-5p, hsa-miR-509-5p,
hsa-miR-5189-5p, hsa-miR-518a-5p, hsa-miR-5197-3p, hsa-miR-519a-3p, hsa-miR-519b-3p, hsa-miR-519c-3p, hsa-miR-519d-3p, hsa-miR-520a-3p, hsa-miR-520b-3p, hsa-miR-520c-3p, hsa-miR-520d-3p, hsa-miR-520e-3p, hsa-miR-526b-3p, hsa-miR-527, hsa-miR-548aa, hsa-miR-548ap-3p, hsa-miR-548as-3p, hsa-miR-548at-3p, hsa-miR-548aw, hsa-miR-548ay-3p, hsa-miR-548b-3p, hsa-miR-548c-3p, hsa-miR-548t-3p, hsa-miR-550a-5p, hsa-miR-552-3p,
hsa-miR-5589-5p, hsa-miR-5680, hsa-miR-5696, hsa-miR-5787, hsa-miR-579-3p, hsa-miR-6079, hsa-miR-6081, hsa-miR-6086, hsa-miR-6088, hsa-miR-6089, hsa-miR-609, hsa-miR-612, hsa-miR-6128, hsa-miR-6131, hsa-miR-6134, hsa-miR-615-3p, hsa-miR-6165, hsa-miR-621, hsa-miR-627-5p, hsa-miR-628-3p, hsa-miR-640, hsa-miR-6509-3p, hsa-miR-651-5p, hsa-miR-6510-5p, hsa-miR-6512-3p,
hsa-miR-6514-3p, hsa-miR-6516-5p, hsa-miR-652-3p, hsa-miR-661, hsa-miR-664a-3p, hsa-miR-664b-3p, hsa-miR-665, hsa-miR-6720-5p, hsa-miR-6731-5p, hsa-miR-6742-3p, hsa-miR-6757-3p, hsa-miR-6757-5p, hsa-miR-6771-3p, hsa-miR-6772-5p, hsa-miR-6776-5p, hsa-miR-6779-5p, hsa-miR-6780a-5p, hsa-miR-6783-3p, hsa-miR-6785-5p, hsa-miR-6788-5p, hsa-miR-6799-3p, hsa-miR-6799-5p, hsa-miR-6807-5p, hsa-miR-6811-3p, hsa-miR-6825-5p,
hsa-miR-6829-5p, hsa-miR-6837-5p, hsa-miR-6847-3p, hsa-miR-6847-5p, hsa-miR-6849-3p, hsa-miR-6851-5p, hsa-miR-6852-5p, hsa-miR-6859-5p, hsa-miR-6860, hsa-miR-6864-3p, hsa-miR-6869-5p, hsa-miR-6871-5p, hsa-miR-6874-5p, hsa-miR-6878-5p, hsa-miR-6880-5p, hsa-miR-6882-5p, hsa-miR-6883-5p, hsa-miR-6884-5p, hsa-miR-6894-5p, hsa-miR-7-5p, hsa-miR-708-5p, hsa-miR-7106-5p, hsa-miR-7113-5p, hsa-miR-7151-3p, hsa-miR-7153-3p,
hsa-miR-7154-3p, hsa-miR-7156-3p, hsa-miR-7157-5p, hsa-miR-7159-5p, hsa-miR-7160-5p, hsa-miR-718, hsa-miR-744-5p, hsa-miR-760, hsa-miR-762, hsa-miR-766-3p, hsa-miR-769-5p, hsa-miR-7703, hsa-miR-7847-3p, hsa-miR-7850-5p, hsa-miR-7853-5p, hsa-miR-7854-3p, hsa-miR-7855-5p, hsa-miR-7976, hsa-miR-7977, hsa-miR-7978, hsa-miR-802, hsa-miR-8055, hsa-miR-8064, hsa-miR-8081, hsa-miR-8085,
hsa-miR-8086, hsa-miR-873-3p, hsa-miR-874-3p, hsa-miR-887-5p, hsa-miR-890, hsa-miR-924, hsa-miR-92a-3p, hsa-miR-92b-3p, hsa-miR-93-5p, hsa-miR-937-5p, hsa-miR-939-3p, hsa-miR-98-5p, hsa-miR-99a-5p, hsa-miR-99b-3p
